Organism: Homo sapiens
Source: miEAA, miRTarBase mature

microRNAs (61):
- hsa-miR-3913-3p
- hsa-miR-6751-3p
- hsa-miR-331-3p
- hsa-miR-130a-5p
- hsa-miR-6891-5p
- hsa-miR-1304-3p
- hsa-let-7e-3p
- hsa-miR-513a-3p
- hsa-miR-3646
- hsa-miR-4723-3p
- hsa-miR-1299
- hsa-miR-6892-3p
- hsa-miR-30a-5p
- hsa-miR-873-5p
- hsa-miR-1251-5p
- hsa-miR-1182
- hsa-miR-3606-3p
- hsa-miR-3139
- hsa-miR-3925-3p
- hsa-miR-23c
- hsa-miR-320a-3p
- hsa-miR-571
- hsa-miR-1199-5p
- hsa-let-7d-3p
- hsa-miR-6866-3p
- hsa-miR-1324
- hsa-miR-188-5p
- hsa-miR-6769b-3p
- hsa-miR-494-3p
- hsa-miR-3173-3p
- hsa-miR-6715a-3p
- hsa-miR-513c-3p
- hsa-miR-4259
- hsa-miR-708-5p
- hsa-let-7b-5p
- hsa-miR-6846-3p
- hsa-miR-2276-5p
- hsa-miR-6715b-3p
- hsa-miR-3184-3p
- hsa-miR-16-5p
- hsa-miR-4477b
- hsa-miR-3160-3p
- hsa-miR-23a-3p
- hsa-miR-489-3p
- hsa-miR-642a-5p
- hsa-miR-4428
- hsa-miR-186-3p
- hsa-miR-4487
- hsa-miR-558
- hsa-miR-4282
- hsa-miR-875-3p
- hsa-miR-4308
- hsa-miR-23b-3p
- hsa-miR-610
- hsa-miR-3183
- hsa-miR-615-3p
- hsa-miR-4633-3p
- hsa-miR-6500-5p
- hsa-miR-28-5p
- hsa-miR-6128
- hsa-miR-766-3p

microRNA set: GTF3C4
